GO term: positive regulation of anterograde synaptic vesicle transport
Species: Canis lupus familiaris
Database: Gene Ontology annotations
Description: Any process that activates or increases the frequency, rate or extent of anterograde synaptic vesicle transport.
Identifier: GO:1903744
Synonyms: up regulation of anterograde synaptic vesicle transport; up-regulation of anterograde synaptic vesicle transport; upregulation of anterograde synaptic vesicle transport
Parent terms: is a positive regulation of vesicle transport along microtubule; is a positive regulation of synaptic vesicle transport; is a regulation of anterograde synaptic vesicle transport
Regulates: positively regulates anterograde synaptic vesicle transport
Aspect: biological process
Evidence codes: IEA electronic annotation

Genes annotated directly (1):
- BORCS5 (BLOC-1 related complex subunit 5): involved in, IEA
